Organism: Homo sapiens
Source: miEAA, miRTarBase mature

microRNAs (29):
- hsa-miR-1290
- hsa-miR-15a-5p
- hsa-miR-15b-5p
- hsa-miR-181a-5p
- hsa-miR-193b-3p
- hsa-miR-23b-3p
- hsa-miR-26a-5p
- hsa-miR-3161
- hsa-miR-3163
- hsa-miR-3167
- hsa-miR-320a-3p
- hsa-miR-362-5p
- hsa-miR-374a-5p
- hsa-miR-374b-5p
- hsa-miR-375-3p
- hsa-miR-378j
- hsa-miR-383-5p
- hsa-miR-4292
- hsa-miR-4308
- hsa-miR-4698
- hsa-miR-500b-5p
- hsa-miR-501-5p
- hsa-miR-548at-5p
- hsa-miR-599
- hsa-miR-607
- hsa-miR-6791-5p
- hsa-miR-6839-5p
- hsa-miR-8063
- hsa-miR-876-5p

microRNA set: PRDX3
